microRNA set: relaxation of vascular associated smooth muscle (GO:0060087)
Species: Rattus norvegicus
Database: miEAA, GO Annotations mature

microRNAs (1):
rno-miR-153-3p
